GO term: central nervous system myelin maintenance
Species: Danio rerio
Database: Gene Ontology annotations
Description: The process in which the structure and material content of mature central nervous system myelin is kept in a functional state.
Identifier: GO:0032286
Synonyms: central nervous system myelin sheath maintenance; myelin maintenance in central nervous system
Parent terms: is a myelin maintenance; part of central nervous system myelination
Aspect: biological process
Evidence codes: IBA biological aspect of ancestor

Genes annotated directly (1):
- myrf (myelin regulatory factor): involved in, IBA
